# FOSL2

Organism: Homo sapiens
Source: miEAA, TransmiR Transcription factors precursor

microRNAs (371):
hsa-mir-6754, hsa-mir-3159, hsa-mir-365b, hsa-mir-4284, hsa-mir-4685, hsa-mir-4733, hsa-mir-6796, hsa-mir-4448, hsa-mir-378h, hsa-mir-4804, hsa-mir-5191, hsa-mir-3128, hsa-mir-5093, hsa-mir-4290, hsa-mir-5706, hsa-mir-4258, hsa-mir-1537, hsa-mir-143, hsa-mir-635, hsa-mir-4289, hsa-mir-4435-1, hsa-mir-4295, hsa-mir-5091, hsa-mir-4485, hsa-mir-27a,
hsa-mir-99a, hsa-mir-711, hsa-mir-4696, hsa-mir-6886, hsa-mir-153-1, hsa-mir-6889, hsa-mir-4727, hsa-mir-3652, hsa-mir-3648-2, hsa-mir-5787, hsa-mir-4450, hsa-mir-4521, hsa-mir-3158-1, hsa-mir-3690-1, hsa-mir-6817, hsa-mir-3646, hsa-mir-4758, hsa-mir-4640, hsa-mir-6859-3, hsa-let-7a-2, hsa-mir-1302-10, hsa-mir-4744, hsa-mir-6779, hsa-mir-2110, hsa-mir-216a,
hsa-mir-4735, hsa-mir-616, hsa-mir-7845, hsa-mir-4793, hsa-mir-6869, hsa-mir-548c, hsa-mir-146a, hsa-mir-7847, hsa-mir-4721, hsa-mir-647, hsa-mir-365a, hsa-mir-5700, hsa-mir-4439, hsa-mir-4506, hsa-mir-1302-5, hsa-mir-2278, hsa-mir-3196, hsa-mir-10396a, hsa-mir-106b, hsa-mir-4676, hsa-mir-6124, hsa-mir-8067, hsa-mir-4298, hsa-mir-107, hsa-mir-3122,
hsa-mir-489, hsa-mir-7113, hsa-mir-5088, hsa-mir-4660, hsa-mir-4710, hsa-mir-4799, hsa-mir-3116-1, hsa-mir-612, hsa-mir-3136, hsa-mir-101-2, hsa-mir-155, hsa-mir-627, hsa-mir-3146, hsa-mir-5692b, hsa-mir-4260, hsa-mir-4310, hsa-mir-6872, hsa-mir-7844, hsa-mir-4691, hsa-mir-6510, hsa-mir-3174, hsa-mir-639, hsa-mir-583, hsa-mir-4470, hsa-mir-4522,
hsa-mir-486-1, hsa-mir-3194, hsa-mir-551a, hsa-mir-6828, hsa-mir-3657, hsa-mir-3176, hsa-mir-6759, hsa-mir-4440, hsa-mir-3193, hsa-mir-125b-1, hsa-mir-544b, hsa-mir-5094, hsa-mir-4653, hsa-mir-584, hsa-mir-139, hsa-mir-567, hsa-mir-12118, hsa-mir-7850, hsa-mir-760, hsa-mir-4280, hsa-mir-3651, hsa-mir-3926-1, hsa-mir-8086, hsa-mir-6802, hsa-mir-8082,
hsa-mir-125b-2, hsa-mir-1539, hsa-mir-12136, hsa-mir-3170, hsa-mir-636, hsa-mir-6512, hsa-mir-6804, hsa-mir-7974, hsa-mir-12125, hsa-mir-1244-1, hsa-mir-6862-1, hsa-mir-3614, hsa-mir-3167, hsa-mir-7846, hsa-mir-103a-1, hsa-mir-587, hsa-mir-3660, hsa-mir-7854, hsa-mir-1908, hsa-mir-4434, hsa-mir-3690-2, hsa-mir-24-2, hsa-mir-342, hsa-mir-3691, hsa-mir-193b,
hsa-mir-6732, hsa-mir-3150b, hsa-mir-1226, hsa-mir-619, hsa-mir-3973, hsa-mir-605, hsa-mir-548h-3, hsa-mir-7107, hsa-mir-1914, hsa-mir-30b, hsa-mir-4254, hsa-mir-4638, hsa-mir-4703, hsa-mir-6892, hsa-mir-4769, hsa-mir-4787, hsa-mir-1243, hsa-mir-4512, hsa-mir-3922, hsa-let-7c, hsa-mir-6771, hsa-mir-4729, hsa-mir-6843, hsa-mir-30a, hsa-mir-1303,
hsa-mir-7-3, hsa-mir-4519, hsa-mir-211, hsa-mir-5092, hsa-mir-4648, hsa-mir-29c, hsa-mir-181c, hsa-mir-6785, hsa-mir-4437, hsa-mir-4645, hsa-mir-12119, hsa-mir-604, hsa-mir-4725, hsa-mir-4738, hsa-mir-6803, hsa-mir-548u, hsa-mir-4639, hsa-mir-1180, hsa-mir-24-1, hsa-mir-3178, hsa-mir-3134, hsa-mir-93, hsa-mir-6079, hsa-mir-548o-2, hsa-mir-6076,
hsa-mir-5702, hsa-mir-3675, hsa-mir-4511, hsa-mir-1208, hsa-mir-4471, hsa-mir-33b, hsa-mir-548v, hsa-mir-4728, hsa-mir-1237, hsa-mir-6811, hsa-mir-4479, hsa-mir-3191, hsa-mir-6823, hsa-mir-3155a, hsa-mir-6789, hsa-mir-3153, hsa-mir-4435-2, hsa-mir-339, hsa-mir-1184-1, hsa-mir-621, hsa-mir-3183, hsa-mir-375, hsa-mir-6081, hsa-mir-3115, hsa-mir-7848,
hsa-mir-8085, hsa-mir-661, hsa-mir-27b, hsa-mir-4263, hsa-mir-6814, hsa-mir-5684, hsa-mir-6514, hsa-mir-33a, hsa-mir-630, hsa-mir-3650, hsa-mir-1915, hsa-mir-671, hsa-mir-6728, hsa-mir-938, hsa-mir-8077, hsa-mir-3142, hsa-mir-7855, hsa-mir-6730, hsa-mir-6854, hsa-mir-5001, hsa-mir-6760, hsa-mir-6874, hsa-mir-132, hsa-mir-6860, hsa-mir-145,
hsa-mir-10525, hsa-mir-5009, hsa-mir-4451, hsa-mir-6748, hsa-mir-29b-2, hsa-mir-4257, hsa-mir-559, hsa-mir-3680-1, hsa-mir-6753, hsa-mir-6516, hsa-mir-6504, hsa-mir-151a, hsa-mir-4761, hsa-mir-4678, hsa-mir-12133, hsa-mir-6165, hsa-mir-6838, hsa-mir-3130-2, hsa-mir-5703, hsa-mir-4495, hsa-mir-5696, hsa-mir-335, hsa-mir-4657, hsa-mir-7156, hsa-mir-4276,
hsa-mir-23b, hsa-mir-548s, hsa-mir-22, hsa-mir-549a, hsa-mir-3125, hsa-mir-3148, hsa-mir-9986, hsa-mir-6786, hsa-mir-12122, hsa-mir-7111, hsa-mir-601, hsa-mir-5587, hsa-mir-1249, hsa-mir-4307, hsa-mir-6875, hsa-mir-4669, hsa-mir-10526, hsa-mir-3184, hsa-mir-10394, hsa-mir-5197, hsa-mir-4458, hsa-mir-149, hsa-mir-324, hsa-mir-3611, hsa-mir-6772,
hsa-mir-212, hsa-mir-1288, hsa-mir-6745, hsa-mir-554, hsa-mir-320b-2, hsa-mir-5187, hsa-mir-6852, hsa-mir-6746, hsa-mir-9898, hsa-mir-3126, hsa-mir-423, hsa-mir-3926-2, hsa-mir-4425, hsa-mir-2117, hsa-mir-558, hsa-mir-21, hsa-mir-4449, hsa-mir-3680-2, hsa-mir-190a, hsa-mir-199a-1, hsa-mir-762, hsa-mir-588, hsa-mir-1178, hsa-mir-6775, hsa-mir-5004,
hsa-mir-6809, hsa-mir-663a, hsa-mir-885, hsa-mir-614, hsa-mir-6737, hsa-mir-4438, hsa-mir-181d, hsa-mir-25, hsa-mir-568, hsa-mir-6876, hsa-mir-1227, hsa-mir-4715, hsa-mir-100, hsa-mir-942, hsa-mir-4796, hsa-mir-1224, hsa-mir-4764, hsa-mir-7110, hsa-mir-6090, hsa-mir-548h-2, hsa-mir-3117, hsa-mir-8064, hsa-mir-3175, hsa-mir-4724, hsa-mir-4751,
hsa-mir-4756, hsa-mir-5008, hsa-mir-146b, hsa-mir-6853, hsa-mir-6766, hsa-mir-5087, hsa-mir-7150, hsa-mir-3161, hsa-mir-937, hsa-mir-6513, hsa-mir-3190, hsa-mir-653, hsa-mir-548aq, hsa-mir-3936, hsa-mir-320a, hsa-mir-23a, hsa-mir-5583-1, hsa-mir-6777, hsa-mir-6506, hsa-mir-548z, hsa-mir-4773-1
